Organism: Xenopus tropicalis
Source: Gene Ontology annotations
Aspect: cellular component
Evidence codes: IBA biological aspect of ancestor; IEA electronic annotation

Genes annotated directly (1):
- stam (signal transducing adaptor molecule): part of, IEA; IBA

GO term: ESCRT-0 complex
A protein complex required for the recycling of Golgi proteins, formation of lumenal membranes and sorting of ubiquitinated proteins into those membranes. This complex includes Vps1p and Hse1p in yeast and the Hrs and STAM proteins in mammals.
Identifier: GO:0033565
Synonyms: Hrs/STAM complex; Vps27p-Hse1p complex
Parent terms: is a ESCRT complex
